# postsynaptic cytoskeleton organization

Organism: Rattus norvegicus
Source: Gene Ontology annotations
Aspect: biological process
Evidence codes: IDA direct assay; ISO sequence orthology

A process that is carried out at the cellular level which results in the assembly, arrangement of constituent parts, or disassembly of cytoskeletal structures comprising cytoskeletal filaments and their associated proteins in the postsynaptic cytoskeleton.

Genes annotated directly (3):
- Cit (citron rho-interacting serine/threonine kinase): involved in, IDA PMID:9870942
- Enah (ENAH, actin regulator): involved in, IDA (occurs in GABA-ergic synapse; occurs in hippocampal formation) PMID:16376568
- Kif2c (kinesin family member 2C): involved in, ISO

Further genes annotated to more specific terms (33):
Abi2 Actb Actbl2 Actg1 Actg1l1 Actn2 Actn4 Actr3 Adgrb1 Arf1 Arhgef7 Camk2b Cpne6 Dbn1 Dbnl Ezr Farp1 Frmpd4 Ina LOC102552318 Myh10 Nefh Nefl Nos1ap Ppp1r9a
Rac1 Rac3 Rock2 Sh3gl2 Sipa1l1 Srcin1 Wasf2 Wasl

Identifier: GO:0099188
Parent terms: is a cytoskeleton organization; part of postsynapse organization
Child terms with annotated genes: postsynaptic actin cytoskeleton organization (30); postsynaptic intermediate filament cytoskeleton organization (3)
